# regulation of melanocyte differentiation (GO:0045634)

Organism: Danio rerio
Source: FishEnrichr library GO Biological Process GeneRIF Predicted zscore
Set type: genes predicted for the term from their co-expression with genes already linked to it

Genes (72):
- ajuba (ajuba LIM protein)
- akt2 (AKT serine/threonine kinase 2)
- alcamb (activated leukocyte cell adhesion molecule b)
- amotl2a (angiomotin like 2a)
- arf1 (ARF GTPase 1)
- atp6v0ca (ATPase H+ transporting V0 subunit ca)
- bace2 (beta-secretase 2)
- cad (carbamoyl-phosphate synthetase 2, aspartate transcarbamylase, and dihydroorotase)
- cct2 (chaperonin containing TCP1, subunit 2 (beta))
- cdh2 (cadherin 2, type 1, N-cadherin (neuronal))
- cdkn1ca (cyclin dependent kinase inhibitor 1Ca)
- cdon (cell adhesion associated, oncogene regulated)
- col18a1a (collagen type XVIII alpha 1 chain a)
- col2a1b (collagen, type II, alpha 1b)
- col4a5 (collagen type IV alpha 5 chain)
- col4a6 (collagen, type IV, alpha 6)
- ddx46 (DEAD-box helicase 46)
- dld (deltaD)
- dvl2 (dishevelled segment polarity protein 2)
- eif3ha (eukaryotic translation initiation factor 3, subunit H, a)
- elavl1a (ELAV like RNA binding protein 1a)
- ephb4b (eph receptor B4b)
- etv4 (ETS variant transcription factor 4)
- ewsr1a (EWS RNA binding protein 1a)
- fbl (fibrillarin rRNA 2'-O-methyltransferase)
- fgfr1a (fibroblast growth factor receptor 1a)
- fzd2 (frizzled class receptor 2)
- fzd7a (frizzled class receptor 7a)
- gbx2 (gastrulation brain homeobox 2)
- gja4 (gap junction protein alpha 4)
- gli2a (GLI family zinc finger 2a)
- gpc4 (glypican 4)
- gspt1l (G1 to S phase transition 1, like)
- hars (histidyl-tRNA synthetase)
- hdac1 (histone deacetylase 1)
- hoxd4a (homeobox D4a)
- id1 (inhibitor of DNA binding 1, HLH protein)
- igf2bp1 (insulin like growth factor 2 mRNA binding protein 1)
- krt8 (keratin 8)
- lama1 (laminin subunit alpha 1)
- lamb1a (laminin subunit beta 1a)
- mitfa (melanocyte inducing transcription factor a)
- naca (nascent polypeptide associated complex subunit alpha)
- nog1 (noggin 1)
- nolc1 (nucleolar and coiled-body phosphoprotein 1)
- nucleolin (nucleolin multifunctional protein)
- otx2a (orthodenticle homeobox 2a)
- paics (phosphoribosylaminoimidazole carboxylase, phosphoribosylaminoimidazole succinocarboxamide synthetase)
- pcdh18b (protocadherin 18b)
- pcna (proliferating cell nuclear antigen)
- pes1 (pescadillo ribosomal biogenesis factor 1)
- pmela (premelanosome protein a)
- prpf8 (pre-mRNA processing factor 8)
- rab11a (RAB11a, member RAS oncogene family)
- rarab (retinoic acid receptor, alpha b)
- rpl5a (ribosomal protein L5a)
- rps19 (ribosomal protein S19)
- ryk (receptor like tyrosine kinase)
- sae1 (SUMO1 activating enzyme subunit 1)
- slc24a5 (solute carrier family 24 member 5)
- slc45a2 (solute carrier family 45 member 2)
- smo (smoothened, frizzled class receptor)
- sox10 (SRY-box transcription factor 10)
- sox11a (SRY-box transcription factor 11a)
- ssrp1a (structure specific recognition protein 1a)
- stra6 (signaling receptor and transporter of retinol STRA6)
- tspan36 (tetraspanin 36)
- vangl2 (VANGL planar cell polarity protein 2)
- wls (Wnt ligand secretion mediator)
- wnt5b (wingless-type MMTV integration site family, member 5b)
- yap1 (Yes1 associated transcriptional regulator)
- ybx1 (Y box binding protein 1)
